Organism: Aspergillus nidulans FGSC A4
Source: Gene Ontology annotations
Aspect: molecular function
Evidence codes: IBA biological aspect of ancestor; IEA electronic annotation

Genes annotated directly (2):
- ANIA_06215 (uncharacterized protein): enables, IBA; IEA
- ANIA_07238 (uncharacterized protein): enables, IBA

GO term: L-gulonate 3-dehydrogenase activity
Catalysis of the reaction: L-gulonate + NAD+ = 3-dehydro-L-gulonate + H+ + NADH.
Identifier: GO:0050104
Parent terms: is a oxidoreductase activity, acting on the CH-OH group of donors, NAD or NADP as acceptor
